basement membrane
Homo sapiens, Harmonizome dataset GO Cellular Component Annotations 2025

A thin layer of dense material found in various animal tissues interposed between the cells and the adjacent connective tissue. It consists of the basal lamina plus an associated layer of reticulin fibers. (Gene Ontology, GO_0005604)

Link: http://amigo.geneontology.org/amigo/term/GO:0005604
Set type: cellular component
Association: gene-cellular component associations from curated gene annotations
Measurement: association by literature curation

Genes (51):
- LAMA5 (laminin subunit alpha 5)
- COL8A1 (collagen type VIII alpha 1 chain)
- COL4A1 (collagen type IV alpha 1 chain)
- AMTN (amelotin)
- COL13A1 (collagen type XIII alpha 1 chain)
- ERBIN (erbb2 interacting protein)
- TINAG (tubulointerstitial nephritis antigen)
- COL4A6 (collagen type IV alpha 6 chain)
- HMCN1 (hemicentin 1)
- NID1 (nidogen 1)
- COL8A2 (collagen type VIII alpha 2 chain)
- FRAS1 (Fraser extracellular matrix complex subunit 1)
- ACHE (acetylcholinesterase (Yt blood group))
- PXDN (peroxidasin)
- COL4A2 (collagen type IV alpha 2 chain)
- COL9A3 (collagen type IX alpha 3 chain)
- ANG (angiogenin)
- LAMB1 (laminin subunit beta 1)
- USH2A (usherin)
- LAMA2 (laminin subunit alpha 2)
- LOXL2 (lysyl oxidase like 2)
- COL24A1 (collagen type XXIV alpha 1 chain)
- DST (dystonin)
- COL15A1 (collagen type XV alpha 1 chain)
- NID2 (nidogen 2)
- CCDC80 (coiled-coil domain containing 80)
- THBS4 (thrombospondin 4)
- VWA2 (von Willebrand factor A domain containing 2)
- SMOC2 (SPARC related modular calcium binding 2)
- SMOC1 (SPARC related modular calcium binding 1)
- CD151 (CD151 molecule (Raph blood group))
- COL4A3 (collagen type IV alpha 3 chain)
- COL16A1 (collagen type XVI alpha 1 chain)
- AGRN (agrin)
- EFEMP2 (EGF-like fibulin extracellular matrix protein 2)
- HSPG2 (heparan sulfate proteoglycan 2)
- P3H2 (prolyl 3-hydroxylase 2)
- COL7A1 (collagen type VII alpha 1 chain)
- LMNB2 (lamin B2)
- FREM3 (FRAS1 related extracellular matrix 3)
- COL4A4 (collagen type IV alpha 4 chain)
- APLP1 (amyloid beta precursor like protein 1)
- COL22A1 (collagen type XXII alpha 1 chain)
- COLQ (collagen like tail subunit of asymmetric acetylcholinesterase)
- TNNC1 (troponin C1, slow skeletal and cardiac type)
- LAMA1 (laminin subunit alpha 1)
- FBN1 (fibrillin 1)
- CASK (calcium/calmodulin dependent serine protein kinase)
- LAMC1 (laminin subunit gamma 1)
- DAG1 (dystroglycan 1)
- LAMA4 (laminin subunit alpha 4)
